Gene set: PMC4498179-srep11671-s1.pdf-117-ZNF99 ZNF99
Species: Homo sapiens
Database: Enrichr library Rummagene transcription factors
Study: PMC4498179
Set type: gene sets mined from supplementary tables of open-access papers
Resource: https://rummagene.com/

Genes (47):
BEND6, BICDL1, CLDN1, COL19A1, CREG2, CSN3, CYP2C18, CYP2C19, CYP2C9, CYP4F11, CYP4F12, CYP4F2, DEFB103A, DEFB103B, ERICH5, GATA4, HS3ST6, KRTAP3-3, LKAAEAR1, MARCKSL1, NRXN1, OR13C8, OR2B2, OR5A2, OR5H1,
OR5H15, OR5H2, OR5H8, PRRX2, PTPRZ1, SBK1, SCN8A, SEMA4B, SLC35F3, SMCO2, SOX4, SPRR2A, SPRR2B, SPRR2D, SPRR2E, SPRR2F, SPRR2G, TENM2, UMODL1, VWDE, ZNF667, ZNF703
